# PD226502

Organism: Homo sapiens
Source: Probes & Drugs

Targets (7):
- NPC1 (NPC intracellular cholesterol transporter 1): biochemical pActivity 5.5
- MEN1 (menin 1): biochemical pActivity 4.95
- KMT2A (lysine methyltransferase 2A): biochemical pActivity 4.95
- GAA (alpha glucosidase): biochemical pActivity 4.75
- SMN1 (survival of motor neuron 1, telomeric): biochemical pActivity 4.5
- RORC (RAR related orphan receptor C): biochemical pActivity 7.0
- RAB9A (RAB9A, member RAS oncogene family): biochemical pActivity 5.25
